peptidyl-aspartic acid 3-dioxygenase activity
Macaca mulatta, Gene Ontology annotations

Catalysis of the reaction: protein L-aspartate + 2-oxoglutarate + O2 = protein 3-hydroxy-L-aspartate + succinate + CO2.

Identifier: GO:0062101
Synonyms: peptide-aspartate beta-dioxygenase activity
Parent terms: is a 2-oxoglutarate-dependent dioxygenase activity; is a catalytic activity, acting on a protein
Aspect: molecular function
Evidence codes: IBA biological aspect of ancestor; IEA electronic annotation

Genes annotated directly (2):
- ASPH (aspartate beta-hydroxylase): enables, IBA; IEA
- HIF1AN (hypoxia inducible factor 1 subunit alpha inhibitor): enables, IEA
